Set: deguelin
Species: Homo sapiens
Database: Harmonizome dataset CTD Gene-Chemical Interactions
Description: An isoflavanone that has formula C23H22O6. (Chemical Entities of Biological Interest Ontology, CHEBI_4357)
Link: http://ctdbase.org/detail.go?type=chem&acc=C107676
Set type: chemical
Association: gene-chemical associations by manual literature curation
Measurement: association by literature curation

Genes (52):
IGF1, EGFR, EIF4EBP1, STAT6, IGF1R, TNF, PIK3CA, ODC1, RPS6KB1, CDK4, PLCG1, KDR, NFKBIA, VEGFA, IFNG, PDK1, PARP1, HIF1A, EPAS1, NOS3, MMP9, BCL2, PTGS2, GSK3B, NUP98,
PRKAA1, CASP3, XIAP, RPS6, NCOA3, CDKN1A, STAT3, ICAM1, BIRC5, MCL1, CASP7, SRC, MKI67, MYC, IL6, MTOR, STS, RB1, RELA, AKT1, CTNNB1, PPP1R1B, MAP2K1, MAP2K2, BDNF,
BCL2L1, CCND1
